Set: PMC3676649 F2
Species: Homo sapiens
Database: Enrichr library PFOCR Pathways 2023
Study: PMC3676649
Set type: genes read from a pathway figure of a published paper
Resource: https://pfocr.wikipathways.org/

Genes (9):
GSK3B MYC LRP6 MSI1 LRP5 DKK3 NOTCH1 NUMB JAG2
